Organism: Homo sapiens
Source: ChEA3, ENCODE ChIP-seq library
Content: genes bound by the factor in one ENCODE ChIP-seq experiment

Putative targets (1834):
AACS, AAGAB, AARS2, ABAT, ABCA5, ABHD1, ABHD10, ABHD11, ABHD17A, ABHD17C, ABR, ABRAXAS1, ACAD10, ACAD8, ACBD3, ACBD4, ACBD5, ACOT8, ACOT9, ACSL1, ACSL4, ACTN4, ACTR5, ACVR1B, ACY1,
ADAT3, ADCY10, ADD1, ADGRA2, ADGRV1, ADH5, ADRB2, AFG3L2, AGBL2, AGK, AGO3, AHCYL2, AHI1, AHNAK2, AIF1L, AIG1, AIMP2, AKAP17A, AKR1A1, AKR1E2, AKTIP, ALAD, ALDH4A1, ALDOA, ALKBH2,
ALKBH4, AMZ2P1, ANAPC1, ANAPC4, ANKDD1A, ANKLE1, ANKRD10, ANKRD16, ANKRD2, ANKRD27, ANKRD45, ANKRD50, ANKRD52, ANKRD6, ANKRD63, ANKS6, ANO9, ANTKMT, AOX1, AP1S1, AP2A2, AP3D1, AP3M1, AP3M2, APBA3,
APBB3, APEH, APEX1, APLF, APOBEC3C, APOBR, APOE, AQP10, AQP8, AQR, ARAP1, ARAP3, AREL1, ARF4, ARFGEF3, ARFIP2, ARHGAP27, ARHGAP45, ARHGAP5, ARHGDIA, ARHGEF1, ARHGEF16, ARHGEF37, ARID3B, ARL16,
ARL3, ARL4C, ARL4D, ARL6IP1, ARMC6, ARMC9, ARPC5L, ARRB2, ART5, ARVCF, ARX, ASAH2B, ASAP1, ASB3, ASIC1, ASTE1, ASZ1, ATE1, ATF6B, ATG14, ATG4B, ATP10D, ATP12A, ATP1A3, ATP1B2,
ATP5F1C, ATP5F1E, ATP5MC3, ATP5MK, ATP5PB, ATP6V0A1, ATP6V1H, ATXN1L, AXIN1, B3GNT3, B9D1, BABAM2, BACE2, BAIAP2L1, BAX, BBS1, BBS10, BBS12, BBS4, BCAM, BCAR3, BCLAF1, BECN1, BIRC3, BLVRB,
BLZF1, BMPR1A, BMS1P4, BOD1L1, BPHL, BPI, BRCC3, BRF2, BRI3, BRK1, BRMS1, BSDC1, BUB1B, BUD13, BZW2, C1D, C1RL-AS1, C3AR1, CA12, CADM1, CAGE1, CALB2, CALCOCO1, CALHM3, CALM3,
CALU, CAMK4, CAMKV, CAMSAP3, CAND2, CANT1, CAP1, CARS2, CASP8, CAST, CAT, CBL, CBLL1, CBLN2, CBX8, CC2D1B, CCDC116, CCDC121, CCDC13, CCDC137, CCDC138, CCDC150, CCDC167, CCDC180, CCDC24,
CCDC34, CCDC40, CCDC47, CCDC66, CCDC7, CCDC71, CCDC82, CCDC85A, CCDC88A, CCSER2, CCT6A2P, CCT6A3P, CCT8, CD164, CD274, CD2BP2, CD33, CD40, CD47, CD99P1, CDA, CDC23, CDC26, CDC27, CDC42EP5,
CDCA4, CDCA5, CDHR1, CDIPT, CDK11A, CDK19, CDK5, CDK5R2, CDK5RAP2, CDK5RAP3, CDKL3, CDKN2AIP, CEBPA, CEBPD, CENATAC, CEND1, CENPF, CENPK, CENPL, CENPO, CENPQ, CENPW, CEP104, CEP192, CEP55,
CEP57L1, CEP72, CEP85, CES2, CETN1, CFAP53, CFAP58, CFAP74, CFD, CGN, CGRRF1, CHADL, CHCHD1, CHCHD2, CHCHD5, CHD4, CHD8, CHERP, CHIC2, CHMP2B, CHMP4B, CHPF, CHPT1, CHRNB4, CHST8,
CHTF18, CIAO2B, CIAPIN1, CIB2, CISD1, CIT, CITED4, CLCF1, CLCN5, CLCN7, CLIP4, CLK2, CLTC, CNOT7, CNPPD1, CNTROB, COA3, COA4, COG1, COG2, COG8, COL26A1, COL4A1, COL6A2, COMMD1,
COMMD2, COMMD4, COMMD6, COMMD9, COMT, COPB1, COPS6, COPS9, COQ5, COQ9, CORO2A, COX20, COX4I2, CPEB3, CPSF2, CPTP, CRACR2A, CRAMP1, CRBN, CREBL2, CREG2, CRLF3, CRTC1, CRYBB1, CRYBB2P1,
CRYL1, CRYZL1, CSPG4, CSTF2, CTH, CTR9, CTSD, CTTNBP2, CTTNBP2NL, CTU1, CUL9, CUTA, CWC15, CXADR, CXCL1, CYCS, CYP3A5, CYRIB, CYTH4, DACT3, DAD1, DAGLA, DARS2, DBP, DBT,
DCAF16, DCAF4, DCLRE1C, DCP1A, DCTD, DCTN5, DCTN6, DCUN1D4, DDOST, DDX10, DDX19A, DDX21, DDX23, DDX4, DDX46, DDX55, DDX59, DECR2, DEDD, DENR, DERL3, DESI1, DFFB, DGAT2, DGCR6,
DGKQ, DHCR7, DHDH, DHODH, DHRS4, DHTKD1, DHX29, DHX35, DHX40, DHX57, DIDO1, DISP2, DIXDC1, DKKL1, DLG4, DLX2, DMAC2L, DMWD, DMXL1, DNAI2, DNAJC16, DNAJC19, DNAJC30, DNAJC9, DNALI1,
DNMBP, DOCK4, DOCK5, DOLK, DOLPP1, DPF3, DPH1, DPH3, DPH6, DPP9, DPY19L3, DPY19L4, DPY30, DRAP1, DRC1, DRG1, DROSHA, DSG2, DTWD1, DTYMK, DUS4L, DUSP10, DUSP9, DUT, DVL3,
DYNC2H1, DYNLRB2, DYRK3, DZIP3, EBI3, EBP, EEF1A2, EEF1D, EEF2, EEPD1, EFCAB11, EFL1, EFNA3, EGFL7, EGR4, EHBP1L1, EHD1, EHD3, EHHADH, EIF2AK4, EIF2B1, EIF2B3, EIF2S1, EIF3E, EIF3F,
EIF3G, EIF3M, EIPR1, ELAPOR2, ELL, ELMOD1, ELOF1, ELOVL2, ELP3, ELP4, EMC3, EMC4, EMC9, EME1, EMID1, EML2, EML3, EML4, EML5, EMX1, ENC1, ENOSF1, ENOX2, ENPP1, ENTPD2,
ENTPD6, EPB42, EPN1, EPOR, EPS15L1, ERGIC3, ERICH1, ERMAP, ESCO2, ESPL1, ESS2, ETF1, ETFB, ETHE1, ETNK1, EXO5, EXOC7, EXOSC5, EXOSC7, EXT1, EYA3, F2RL1, FABP5, FADS6, FAHD2A,
FAM110A, FAM111A, FAM114A2, FAM120A, FAM120AOS, FAM162A, FAM162B, FAM171A1, FAM234B, FAM3A, FAM50B, FAM53A, FAN1, FANCD2, FANCI, FAR1, FARSB, FASTKD2, FASTKD4, FAU, FBF1, FBXL14, FBXL15, FBXL19, FBXL20,
FBXL5, FBXO21, FBXO3, FBXO38, FBXO42, FBXO45, FBXO46, FCHO1, FCHO2, FCHSD1, FCHSD2, FDX2, FER1L4, FEV, FEZ1, FGF9, FGFR1OP2, FICD, FIGNL1, FKBPL, FLCN, FLYWCH2, FMNL3, FNBP1, FNDC1,
FNIP1, FNTA, FOXD1, FOXD3, FOXM1, FOXRED2, FPGT, FPGT-TNNI3K, FRAT1, FRMD8, FRMPD1, FSD1, FTO, FTSJ1, FUNDC1, FXYD4, FZD3, GAA, GAB3, GABPB1-IT1, GAL3ST4, GALNT11, GALNT12, GAMT, GAS2L3,
GATA4, GCAT, GCN1, GDPD3, GEM, GEMIN7, GET4, GFER, GFPT1, GGA2, GGCT, GGCX, GGH, GGN, GIN1, GINS2, GIPR, GJC3, GK2, GLB1L, GLOD4, GLRA3, GLT8D1, GLUD2, GLYCTK,
GM2A, GMEB2, GNB1L, GNB2, GNPTAB, GNPTG, GOLGA1, GOLGA5, GOLIM4, GOLT1A, GON4L, GORAB, GPAM, GPKOW, GPN3, GPR108, GPR155, GPR161, GPR176, GPR3, GPR63, GPR75, GPR75-ASB3, GPRIN1, GPT2,
GRK3, GSTCD, GSTM2, GSTZ1, GTF2A2, GTF2F2, GTF2I, GTF3C1, GTF3C3, GTPBP10, GTSE1, GTSF1, GUSBP1, GUSBP4, GXYLT2, GYG2, GZMM, H2AC12, H2AC13, H2AC4, H3C12, H4C8, H6PD, HADHA, HADHB,
HARBI1, HAUS1, HAUS5, HCFC2, HDAC5, HDLBP, HEATR1, HECTD2, HEYL, HGS, HIC1, HIGD2B, HILPDA, HINFP, HLF, HMCN1, HMGA1P7, HMGB1, HMGN1, HMGN3, HNRNPA1L2, HNRNPD, HNRNPH2, HNRNPR, HNRNPUL1,
HPCAL4, HSD17B10, HSPA14, HSPB6, HSPB9, HTR7P1, HTT-AS, IBTK, IDE, IDH3G, IFNAR1, IFNGR1, IFT122, IFT22, IFT56, IGBP1, IGFBP4, IKZF5, IL11RA, IL4I1, IL6ST, ILF3, ING2, INKA2, INO80B,
INO80B-WBP1, INPP5F, INSIG1, INTS1, INTS13, INTS5, IP6K1, IP6K2, IQCC, IREB2, IRF3, ISCU, ISG15, ISOC1, IST1, ITGA5, ITGA6, ITPKC, ITPRIPL1, JADE3, JCAD, JRKL, KANK2, KANK3, KAT2A,
KBTBD4, KCNG1, KCNH2, KCNH4, KCNJ11, KCNMB4, KCNT1, KCTD18, KCTD19, KCTD21, KHDC4, KIAA0319, KIAA1586, KIF14, KIF17, KIF20B, KIF2C, KIF5A, KIF7, KIFC2, KIRREL2, KLC1, KLC4, KLF3, KLF6,
KLHDC3, KLHL36, KLK13, KLLN, LAMA2, LAMA3, LAMP1, LARS1, LARS2, LCA5, LDB1, LEKR1, LENEP, LETMD1, LHFPL5, LHX2, LIMK2, LIMS1, LINC00221, LINC00240, LINC00954, LINC01194, LIPT1, LMAN2, LMOD1,
LNPK, LOXL1, LPIN1, LPIN3, LRCH4, LRGUK, LRP4, LRRC1, LRRC14, LRRC18, LRRC24, LRRC25, LRRC27, LRRC46, LRRC59, LRRC71, LRRC8B, LRRC8E, LRRIQ3, LRRK1, LSM14A, LTA4H, LUC7L2, LXN, LYSMD3,
MAD2L1BP, MAEA, MAGEH1, MAGIX, MAGOH, MAN1B1, MAN2B2, MAP3K12, MAP3K13, MAP3K3, MAP3K8, MAP4K1, MAP4K4, MAPK1, MAPK8IP3, MARCHF2, MARF1, MAST1, MAT2B, MATCAP2, MAVS, MBD1, MBOAT2, MCM10, MCM2,
MCM3, MCRIP1, MCUB, MDM4, ME1, MECR, MED21, MED22, MED23, MED25, MED28, MED9, MEGF9, MELK, METAP2, METTL14, METTL2B, MEX3B, MFAP3L, MFNG, MFSD2A, MGRN1, MIAT, MICAL3, MICOS10,
MIMS1, MIPOL1, MIR1208, MIR1306, MIR2861, MIR3621, MIR3936HG, MIR4252, MIR4258, MIR503, MIR574, MIR632, MIR9-1, MIRLET7E, MKLN1, MLF1, MMAA, MMAB, MMACHC, MMUT, MNS1, MNX1-AS1, MOAP1, MOCS2, MPI,
MPV17L2, MRC2, MRE11, MRPL15, MRPL17, MRPL20, MRPL22, MRPL24, MRPL27, MRPL30, MRPL39, MRPL41, MRPL47, MRPL51, MRPL58, MRPS10, MRPS12, MRPS17, MRPS18A, MRPS33, MRPS7, MRTFA, MS4A13, MSL3B, MSN,
MTFR2, MTIF3, MTMR14, MTMR4, MTOR, MTREX, MUL1, MVP, MXD4, MXI1, MYADM, MYB, MYBBP1A, MYBL1, MYH14, MYL9, MYO10, MYO1D, MYO3A, MYO5A, MYO9A, MYRIP, MZT2B, NAA15, NAB2,
NABP2, NADSYN1, NAIF1, NAPB, NARS1, NAT10, NAT9, NBEAL1, NCBP2, NCEH1, NDFIP2, NDOR1, NDUFA1, NDUFA13, NDUFAF1, NDUFAF4, NDUFB10, NDUFB3, NDUFB7, NDUFB9, NDUFS3, NDUFV2, NDUFV3, NECTIN2, NEDD1,
NEDD4, NEDD4L, NEK4, NEK5, NELFA, NEMP2, NEU3, NEURL2, NFAM1, NFASC, NFE2L1, NFE2L3, NFS1, NGFR, NGLY1, NGRN, NIT1, NKAPL, NME7, NMNAT1, NMUR1, NOL7, NOS1AP, NOSIP, NPC1,
NPHP4, NPM3, NPY4R, NQO2, NR6A1, NRCAM, NRGN, NRIP1, NRIP3, NRM, NRN1L, NRROS, NSL1, NSUN2, NTAN1, NTHL1, NTN3, NTPCR, NUB1, NUCB2, NUDCD1, NUDT16L1, NUDT18, NUF2, NUFIP1,
NUFIP2, NUP153, NUP188, NUP50, NUP58, NUP62CL, NUSAP1, NUTF2, NXF1, NXN, NXT1, OAF, OAZ2, OBSCN, OCRL, OFD1, OGFOD2, OGT, OLFML2B, OPA3, OPTN, ORAI2, ORAI3, ORC5, OSBPL11,
OSCP1, OSGEP, OSMR, OTOF, OXSM, P2RX1, P2RY6, P4HB, P4HTM, PABIR1, PABIR2, PABIR3, PACRGL, PACSIN2, PADI4, PAICS, PAK4, PALB2, PALS1, PAN2, PAQR3, PAQR6, PARK7, PARP11, PARS2,
PCED1A, PCGF5, PCGF6, PCK1, PCMTD1, PCMTD2, PCNX1, PCSK4, PDCD5, PDCD6, PDCL2, PDE11A, PDIA3, PDK3, PDLIM7, PDSS1, PDXDC1, PDZD11, PDZD9, PEDS1, PEDS1-UBE2V1, PELI2, PER1, PEX11G, PEX12,
PEX3, PFAS, PFDN2, PFDN5, PFKFB2, PGAM1, PGAP3, PGAP6, PGBD1, PGD, PGS1, PHF12, PHF2, PHF20L1, PHF21A, PHF23, PHIP, PHKG2, PHTF2, PI16, PI4KA, PIGA, PIGV, PIK3CA, PIK3R4,
PIKFYVE, PINX1, PIP4P2, PIP5KL1, PITPNA, PJA2, PKD2L2, PKP2, PLAAT5, PLAC9, PLCH2, PLCL1, PLEKHF1, PLEKHG6, PLEKHH3, PLEKHM3, PLK3, PLVAP, PMEL, PMS2P1, PNLDC1, PNMA8A, PNPLA7, POC5, PODXL,
POLB, POLR1C, POLR1F, POLR2D, POLR3D, POLR3GL, POLR3K, POM121C, POMT2, POP4, POP5, PORCN, POT1, PPARD, PPDPF, PPFIA1, PPFIBP1, PPIB, PPIC, PPIE, PPM1M, PPP1R21, PPP1R9A, PPP2R3B, PPP5C,
PPP6R3, PRAME, PRC1, PRDM1, PRELID2, PRELID3A, PRELID3B, PRIM1, PRKAB1, PRKACB, PRKCG, PRKCQ, PRKRIP1, PRMT9, PROCA1, PRORP, PRPF4, PRPF6, PRPS1, PRR16, PRR5, PRR7, PRRG1, PRSS38, PRUNE1,
PSD, PSMA3, PSMA5, PSMB3, PSMB7, PSMD10, PSMD2, PSMD4, PSMD6, PSMD9, PSME1, PSME3, PSME3IP1, PSME4, PSRC1, PTAR1, PTCD1, PTDSS1, PTEN, PTGES, PTGFRN, PTPDC1, PTPN21, PTPRE, PTPRF,
PTPRN2, PTPRS, PTPRU, PTRH1, PTTG1, PURG, PUS3, PWP2, PXN, PXYLP1, PYGB, PYGO2, QPCTL, QPRT, QRICH1, QSOX1, RAB22A, RAB36, RAB3IL1, RAB5C, RAB8B, RABEP1, RABEP2, RABEPK, RABL3,
RAC2, RAD18, RAD50, RAD51, RAD51AP2, RAD51C, RALGPS1, RANBP2, RAP1GAP, RARS2, RASA1, RASA3, RASGRP4, RASL10B, RASL11B, RAX2, RBBP7, RBBP9, RBCK1, RBM25, RBM26-AS1, RBM28, RBM34, RBMX2, RBPJ,
RBSN, RCE1, RCHY1, RCSD1, RDM1, REEP2, RELCH, RELL1, RETREG3, REV3L, REXO1, RFESD, RFX2, RFXANK, RGS16, RGS9, RHBDF2, RHEB, RHOA, RHOBTB1, RHOT2, RHPN1, RHPN2, RIC8B, RIDA,
RILPL1, RIMS3, RIT1, RLN3, RNASEH2A, RNF115, RNF166, RNF181, RNF20, RNF215, RNF40, RNGTT, ROCK2, ROGDI, ROM1, ROPN1L, RP2, RP9, RPA1, RPAP1, RPL23A, RPL28, RPL3, RPL31, RPL39,
RPL39L, RPL9, RPLP1, RPPH1, RPRD1A, RPS10, RPS10-NUDT3, RPS12, RPS14, RPS2, RPS21, RPS3, RPS6, RPS6KA4, RPS9, RRAGA, RRM2B, RRN3, RRP1, RRP7BP, RSL1D1, RSU1, RTBDN, RTL8C, RTN4RL2,
RTTN, RUNDC3A, S100A1, S100A13, S100A6, SAP18, SAR1B, SART1, SAT1, SAXO2, SAXO6, SAYSD1, SBK1, SBNO2, SCAF1, SCAMP1, SCG5, SCN4A, SCO1, SCPEP1, SDHAP3, SDSL, SEC11C, SEC31A, SEC61A1,
SEC61A2, SEC62, SELENOF, SELENOI, SELENOM, SELENON, SELENOW, SENP7, SEPTIN5, SEPTIN7P2, SERAC1, SERINC5, SERPINB1, SERTAD2, SESN3, SETDB1, SEZ6L2, SF1, SF3A1, SF3A3, SF3B1, SFXN3, SGO1, SGO2, SGSM3,
SHARPIN, SHC1, SHKBP1, SHMT1, SIK3, SIL1, SIN3B, SKA3, SKIC8, SLAIN1, SLC10A3, SLC16A13, SLC17A7, SLC19A1, SLC22A15, SLC25A12, SLC25A16, SLC25A19, SLC25A4, SLC25A52, SLC25A53, SLC25A6, SLC26A6, SLC27A4, SLC29A1,
SLC2A6, SLC30A1, SLC31A1, SLC33A1, SLC33A2, SLC35D4, SLC38A6, SLC38A9, SLC39A11, SLC39A13, SLC44A1, SLC66A1, SLC68A1, SLC6A6, SLC71A2, SLC7A6, SLC8B1, SLC9A8, SLF1, SLU7, SLX9, SMAD9, SMARCC1, SMARCD1, SMCHD1,
SMG9, SMIM26, SMOX, SMPD1, SMURF2, SNAPC1, SNCB, SND1, SNHG7, SNHG8, SNORA14B, SNRNP200, SNRPA1, SNRPF, SNX14, SNX19, SNX29, SOD2, SORBS1, SOSTDC1, SOWAHD, SPAST, SPATA2, SPATA20, SPATA24,
SPATS1, SPC24, SPCS2, SPHK2, SPIDR, SPIN4, SPNS1, SPOCK1, SPPL3, SPR, SPRED2, SPRYD4, SPTA1, SPTAN1, SPTLC1, SQLE, SQOR, SRD5A1, SRP72, SRPRA, SRRM1, SRRM3, SS18, SSH2, SSX2IP,
ST3GAL3, ST6GALNAC3, ST8SIA4, ST8SIA6, STARD9, STAT2, STEAP2, STK10, STK11IP, STK31, STK4, STMN3, STN1, STOM, STRADB, STRN3, STX18, STX4, STXBP5L, STYXL1, SUCLG2, SUFU, SUGP2, SUGT1P3, SUMO3,
SUOX, SUPT16H, SUPV3L1, SURF4, SURF6, SUSD4, SUV39H1, SVOP, SWT1, SYN2, SYNE2, SYNRG, SYP, SYT10, SYTL1, SZT2, TAF12, TAF1B, TAF1D, TAX1BP3, TBC1D10A, TBC1D13, TBC1D22A, TBC1D25, TBC1D7,
TCF15, TCF7, TCN2, TCP11, TCTN2, TDRD3, TDRD6, TEC, TEF, TELO2, TENT5B, TESMIN, TEX22, TEX261, TF, TFAP2C, TFB1M, TFE3, TFIP11, THAP6, THOC5, THOC7, THOP1, THRAP3, THSD1P1,
THUMPD2, TIAL1, TIFA, TIGD3, TIMM10B, TIMM17A, TIMP1, TINAGL1, TLCD3A, TLR2, TMC6, TMCC2, TMCO4, TMED10, TMED3, TMEM126A, TMEM131, TMEM147, TMEM14A, TMEM151B, TMEM161A, TMEM167B, TMEM177, TMEM184C, TMEM190,
TMEM203, TMEM205, TMEM208, TMEM229B, TMEM35B, TMEM43, TMEM52, TMEM53, TMEM72-AS1, TMEM91, TNFSF10, TNNI3, TNRC6A, TNS1, TOB2P1, TOLLIP, TOM1L1, TOP1MT, TOP3A, TOPBP1, TOR1A, TOR1AIP2, TP53INP1, TPPP3, TPRA1,
TPRKB, TPST1, TRAM2, TRAPPC6A, TREML2, TRIM32, TRIM46, TRIM56, TRIM59, TRIP4, TRIP6, TRMT10B, TRMT10C, TRMT44, TRMT61B, TRPA1, TRPC4AP, TSLIG3A, TSNARE1, TSPAN15, TSPAN5, TSR2, TSSK6, TTC21B, TTC23L,
TTC29, TTC38, TTC39A, TTC4, TTK, TTLL13, TTLL4, TTLL5, TTLL7, TUBA1C, TUBB2B, TUBB4B, TUBGCP4, TUFT1, TUSC2, TUT7, TVP23A, TWSG1, TXNDC2, TXNDC9, TXNL4A, TYROBP, TYW1, TYW1B, TYW5,
UBA52, UBAC2-AS1, UBALD1, UBALD2, UBE3D, UBE4A, UBE4B, UBLCP1, UBN2, UBP1, UBR1, UBR4, UBXN1, UCKL1, UCP2, UEVLD, UFL1, UFSP2, UGDH, UGGT1, UGGT2, ULBP1, UMPS, UNC119, UNC45A,
UPF1, UPF3B, UPK3B, UQCRC2, UQCRQ, URM1, USP21, USP25, USP28, USP45, USP48, USP8, USPL1, UVRAG, VAMP3, VAX2, VCPKMT, VEZF1, VKORC1L1, VMA21, VPS11, VPS26B, VPS26C, VPS29, VPS37A,
VPS37B, VPS37D, VPS53, VPS72, VSIG10, VTA1, VTRNA1-3, VWA8, WARS1, WASHC2A, WDFY1, WDR12, WDR18, WDR19, WDR24, WDR25, WDR33, WDR35, WDR37, WDR77, WDR81, WDR83OS, WDR89, WDR91, WDSUB1,
WFS1, WIPF2, WNT11, WWP1, XAB2, XBP1, XPO4, XPO7, XRCC1, XRN1, YAE1, YIPF1, YIPF3, YKT6, ZBED3, ZC3H18, ZC3H3, ZC3HC1, ZCCHC12, ZCCHC17, ZCCHC4, ZCCHC7, ZDHHC21, ZDHHC3, ZFAND2B,
ZFAND6, ZFAS1, ZFAT, ZFP14, ZFP36, ZFP82, ZFYVE1, ZIC5, ZKSCAN8, ZMYND10, ZNF101, ZNF121, ZNF148, ZNF180, ZNF182, ZNF189, ZNF207, ZNF211, ZNF23, ZNF248, ZNF25, ZNF280A, ZNF292, ZNF296, ZNF318,
ZNF321P, ZNF322, ZNF324, ZNF324B, ZNF343, ZNF346, ZNF35, ZNF385A, ZNF398, ZNF408, ZNF416, ZNF426, ZNF431, ZNF440, ZNF445, ZNF449, ZNF501, ZNF510, ZNF512, ZNF514, ZNF527, ZNF551, ZNF554, ZNF562, ZNF566,
ZNF574, ZNF582, ZNF589, ZNF594, ZNF598, ZNF600, ZNF614, ZNF615, ZNF620, ZNF621, ZNF70, ZNF707, ZNF761, ZNF764, ZNF765, ZNF770, ZNF774, ZNF775, ZNF784, ZNF789, ZNF792, ZNF813, ZNF815P, ZNF841, ZNF843,
ZNF845, ZNF846, ZNF883, ZNFX1, ZPR1, ZSCAN12P1, ZSCAN20, ZSCAN25, ZXDC

Experiment (factor, cell type, genome): HMGN3 K562 HG19
